Organism: Caenorhabditis elegans
Source: Gene Ontology annotations
Aspect: molecular function
Evidence codes: IEA electronic annotation

Genes annotated directly (3):
- hxk-1 (Phosphotransferase): enables, IEA
- hxk-2 (Phosphotransferase): enables, IEA
- hxk-3 (Phosphotransferase): enables, IEA

GO term: hexokinase activity
Catalysis of the reaction: ATP + D-hexose = ADP + D-hexose 6-phosphate.
Identifier: GO:0004396
Parent terms: is a phosphotransferase activity, alcohol group as acceptor; is a carbohydrate kinase activity
Child terms with annotated genes: glucokinase activity (3); fructokinase activity (3); mannokinase activity (1)
